# regulation of regulatory T cell differentiation

Organism: Gallus gallus
Source: Gene Ontology annotations
Aspect: biological process
Evidence codes: IBA biological aspect of ancestor

Any process that modulates the frequency, rate or extent of differentiation of regulatory T cells.

Genes annotated directly (1):
- FANCA (Fanconi anemia complementation group A): involved in, IBA

Further genes annotated to more specific terms (7):
- A0A8V0YNK0
- AMBRA1 (autophagy and beclin 1 regulator 1)
- BCL6 (BCL6 transcription repressor)
- DUSP10 (dual specificity phosphatase 10)
- IRF1 (interferon regulatory factor 1)
- KCNK18 (potassium two pore domain channel subfamily K member 18)
- SOX12 (SRY-box 12)

Identifier: GO:0045589
Synonyms: regulation of regulatory T lymphocyte differentiation; regulation of regulatory T-cell differentiation; regulation of regulatory T-lymphocyte differentiation; regulation of suppressor T cell differentiation; regulation of suppressor T lymphocyte differentiation; regulation of suppressor T-cell differentiation
Parent terms: is a regulation of T cell differentiation
Regulates: regulates regulatory T cell differentiation
Child terms with annotated genes: regulation of CD4-positive, CD25-positive, alpha-beta regulatory T cell differentiation (1); negative regulation of regulatory T cell differentiation (1); positive regulation of regulatory T cell differentiation (5)
